EEF1A1P6 (Homo sapiens): relations recorded in curated interaction databases

EEF1A1P6 interacts with TRIM25 (BioGRID) [PMID 29117863].